Disease: amyotrophic lateral sclerosis type 12
Species: Homo sapiens
Database: GenCC gene-disease validity submissions
Identifier: MONDO:0013264

Genes (1):
- OPTN (optineurin): strong (semidominant, Ambry Genetics); definitive (semidominant, ClinGen) PMID:20428114 PMID:21074290; strong (autosomal recessive, Genomics England PanelApp); strong (autosomal recessive, Labcorp Genetics (formerly Invitae)) PMID:20428114 PMID:21220178; 2 more
